Disease: hereditary spastic paraplegia 79A
Species: Homo sapiens
Database: Rat Genome Database disease ontology annotations
Description: A hereditary spastic paraplegia characterized by slowly progressive cerebellar or sensory ataxia and spasticity of the lower limbs that has material basis in heterozygous mutation in the UCHL1 gene on chromosome 4p13.
Identifier: DOID:0070455
Synonyms: autosomal dominant spastic paraplegia 79A; autosomal dominant spastic paraplegia 79A, with ataxia; SPG79A
Parent terms: is a autosomal dominant disease; is a hereditary spastic paraplegia
Evidence codes: IAGP association of genotype and phenotype

Genes annotated directly (1):
- UCHL1 (ubiquitin C-terminal hydrolase L1): IAGP from ClinVar; IAGP from OMIM; IAGP from ClinVar PMID:25741868
